dTMP biosynthetic process
Xenopus laevis, Gene Ontology annotations

The chemical reactions and pathways resulting in the formation of dTMP, deoxyribosylthymine monophosphate (2'-deoxyribosylthymine 5'-phosphate).

Identifier: GO:0006231
Synonyms: dTMP anabolism; dTMP biosynthesis; dTMP formation; dTMP synthesis
Parent terms: is a pyrimidine deoxyribonucleoside monophosphate biosynthetic process; is a pyrimidine deoxyribonucleotide biosynthetic process; is a dTMP metabolic process
Aspect: biological process
Evidence codes: IEA electronic annotation

Genes annotated directly (1):
- tyms.L (thymidylate synthetase L homeolog): acts upstream of or within, IEA
